Organism: Rattus norvegicus
Source: Gene Ontology annotations
Aspect: cellular component
Evidence codes: IBA biological aspect of ancestor; IDA direct assay; IEA electronic annotation; IMP mutant phenotype; ISO sequence orthology; ISS sequence or structural similarity

Genes annotated directly (41):
- Acta1 (actin, alpha 1, skeletal muscle): is active in, IBA | located in, ISS; ISO
- Acta2 (actin alpha 2, smooth muscle): located in, IDA PMID:24204762
- Actb (actin, beta): located in, IDA PMID:17111031
- Actn1 (actinin, alpha 1): is active in, IBA | located in, IDA PMID:15505042; IEA; ISO
- Actn4 (actinin alpha 4): located in, IDA PMID:15505042; IEA; ISO
- Bloc1s6 (biogenesis of lysosomal organelles complex 1 subunit 6): is active in, IBA; IEA
- Coro1b (coronin 1B): located in, IDA (part of vascular associated smooth muscle cell) PMID:22619279; IEA; ISO
- Cttn (cortactin): located in, IDA PMID:18768925
- Cyba (cytochrome b-245 alpha chain): located in, IDA PMID:19574552
- Dctn4 (dynactin subunit 4): located in, IDA PMID:10607597; IEA
- Dlc1 (DLC1 Rho GTPase activating protein): located in, IDA PMID:15506980
- Dstl1 (dystonin like 1): colocalizes with, IBA
- Fam107a (family with sequence similarity 107, member A): is active in, IBA | located in, ISS; IEA; ISO
- Fhod1 (formin homology 2 domain containing 1): colocalizes with, IEA | located in, ISO
- Fscn1 (fascin actin-bundling protein 1): located in, IDA PMID:7657718; IEA; ISO
- Gas2l2 (growth arrest-specific 2 like 2): colocalizes with, ISS; IBA | located in, IEA; ISO
- Ilk (integrin-linked kinase): located in, IDA PMID:18535176
- Lcp1 (lymphocyte cytosolic protein 1): colocalizes with, IEA | located in, ISO
- Luzp1 (leucine zipper protein 1): located in, ISS; IEA; ISO
- Micall2 (MICAL-like 2): colocalizes with, ISS | located in, ISO
- Mprip (myosin phosphatase Rho interacting protein): located in, IDA PMID:17661354
- Myh9 (myosin, heavy chain 9): located in, ISS; ISO
- Myl12b (myosin light chain 12B): is active in, IBA | located in, ISO
- Myl9 (myosin light chain 9): is active in, IBA; ISO | located in, ISO
- Nebl (nebulette): located in, ISS; IEA; ISO
- Nox4 (NADPH oxidase 4): located in, IDA PMID:17511984
- Palld (palladin, cytoskeletal associated protein): located in, IMP PMID:11553711; IDA PMID:16125169; IDA PMID:16868024; IDA PMID:22659164; 2 more
- Pdlim1 (PDZ and LIM domain 1): is active in, IBA | located in, IDA PMID:22659164; IEA; ISO
- Pdlim2 (PDZ and LIM domain 2): is active in, IBA | located in, IDA PMID:15505042
- Pdlim4 (PDZ and LIM domain 4): is active in, IBA | located in, IDA PMID:14729062; IDA PMID:22659164; ISO
- Pdlim7 (PDZ and LIM domain 7): is active in, IBA | located in, ISO
- Prkcz (protein kinase C, zeta): located in, IDA PMID:16525020
- Ror1 (receptor tyrosine kinase-like orphan receptor 1): located in, IDA PMID:15095375
- Septin5 (septin 5): located in, IDA PMID:17685441
- Sipa1l3 (signal-induced proliferation-associated 1 like 3): located in, ISS; IEA; ISO
- Sorbs1 (sorbin and SH3 domain containing 1): located in, ISS; ISO
- Synpo (synaptopodin): is active in, IBA | located in, ISO
- Synpo2 (synaptopodin 2): is active in, IBA | located in, IDA PMID:23434281; ISO
- Vcl (vinculin): located in, IDA PMID:15506980
- Xirp1 (xin actin-binding repeat containing 1): colocalizes with, IBA | located in, ISO
- Xirp2 (xin actin-binding repeat containing 2): colocalizes with, IBA | located in, ISO

Genes annotated directly: is active in, IBA | located in, IEA; ISO (4):
Zyx, Mylk, Daam1, Ablim1

Genes annotated directly: located in, ISO (29):
- Ablim3 (actin binding LIM protein family, member 3)
- Amot (angiomotin)
- Cnn2 (calponin 2)
- Dst (dystonin)
- Enah (ENAH, actin regulator)
- Fermt2 (FERM domain containing kindlin 2)
- Fhl3 (four and a half LIM domains 3)
- Hnrnpl (heterogeneous nuclear ribonucleoprotein L)
- Limch1 (LIM and calponin homology domains 1)
- Mlph (melanophilin)
- Mst1r (macrophage stimulating 1 receptor)
- Myh10 (myosin heavy chain 10)
- Myh11 (myosin heavy chain 11)
- Myh6 (myosin heavy chain 6)
- Myh7 (myosin heavy chain 7)
- Pgm5 (phosphoglucomutase 5)
- Pstpip1 (proline-serine-threonine phosphatase-interacting protein 1)
- Ptk2 (protein tyrosine kinase 2)
- Pxn (paxillin)
- Septin11 (septin 11)
- Septin7 (septin 7)
- Septin9 (septin 9)
- Sh2b2 (SH2B adaptor protein 2)
- Tek (TEK receptor tyrosine kinase)
- Tlnrd1 (talin rod domain containing 1)
- Tmsb15b2 (thymosin beta 15B2)
- Tpm1 (tropomyosin 1)
- Tpm3 (tropomyosin 3)
- Tpm4 (tropomyosin 4)

Genes annotated directly: located in, IEA (12):
Actn2, Actn3, Afap1, Asb2, Cald1, Dixdc1, Evl, Filip1, Ppp1r12a, Ppp1r12b, Ppp1r12c, Rai14

Genes annotated directly: located in, IEA; ISO (7):
- Fblim1 (filamin binding LIM protein 1)
- Flnb (filamin B)
- Myh14 (myosin heavy chain 14)
- Shroom4 (shroom family member 4)
- Lima1 (LIM domain and actin binding 1)
- Vangl2 (VANGL planar cell polarity protein 2)
- Gas2l1 (growth arrest-specific 2 like 1)

Genes annotated directly: is active in, IBA (5):
Lpp, Pdlim3, Pdlim5, Prickle4, Trip6

Shown not to apply (1):
- Myo1c (myosin 1C): located in, ISO

GO term: stress fiber
A contractile actin filament bundle that consists of short actin filaments with alternating polarity, cross-linked by alpha-actinin and possibly other actin bundling proteins, and with myosin present in a periodic distribution along the fiber.
Identifier: GO:0001725
Synonyms: stress fibre
Parent terms: is a actomyosin; is a contractile actin filament bundle
